# ZNF43

Organism: Homo sapiens
Source: miEAA, miRTarBase mature

microRNAs (45):
- hsa-miR-125a-3p
- hsa-miR-1292-3p
- hsa-miR-1827
- hsa-miR-34b-3p
- hsa-miR-3614-5p
- hsa-miR-378a-5p
- hsa-miR-3929
- hsa-miR-3934-5p
- hsa-miR-4252
- hsa-miR-4432
- hsa-miR-4478
- hsa-miR-4486
- hsa-miR-451b
- hsa-miR-4649-3p
- hsa-miR-4649-5p
- hsa-miR-4655-5p
- hsa-miR-4696
- hsa-miR-4722-5p
- hsa-miR-4768-3p
- hsa-miR-4793-3p
- hsa-miR-485-5p
- hsa-miR-508-5p
- hsa-miR-640
- hsa-miR-6500-3p
- hsa-miR-6510-3p
- hsa-miR-6512-3p
- hsa-miR-661
- hsa-miR-665
- hsa-miR-6720-5p
- hsa-miR-6729-5p
- hsa-miR-6777-5p
- hsa-miR-6790-3p
- hsa-miR-6808-5p
- hsa-miR-6821-3p
- hsa-miR-6825-5p
- hsa-miR-6849-3p
- hsa-miR-6884-5p
- hsa-miR-6889-5p
- hsa-miR-6893-5p
- hsa-miR-7160-5p
- hsa-miR-764
- hsa-miR-766-3p
- hsa-miR-7703
- hsa-miR-939-3p
- hsa-miR-940
